# Borrelia Infections

Organism: Homo sapiens
Source: DisGeNET, all sources
Class: Disease or Syndrome

Score below 0.1, mostly text-mined (6):
BIRC3, BGN, TLR2, MALT1, CD300A, ANO10

UMLS: C0006035
